# amplitude of sinusoidal movement decreased WBPhenotype:0001309

Organism: Caenorhabditis elegans
Source: WormEnrichr library Phenotypes WormBase 2018
Set type: genes associated with a phenotype

Genes (35):
C38D9.2, dpy-20, T01B6.1, egl-24, trp-1, unc-98, npr-25, npr-8, mod-5, M01A10.7, nlp-14, 21ur-11728, unc-16, npr-9, syd-9, trp-2, T14B1.1, tom-1, gar-2, egl-6, del-1, npr-3, E02H1.1, flp-20, tyra-2,
ocr-4, egl-44, trpa-2, dat-1, unc-31, egl-42, nlp-2, pcdr-1, flp-25, egl-37
